Gene group: Unclassified pseudoenzymes (PSENZ-U)
Species: Drosophila melanogaster
Database: FlyBase gene groups
Identifier: FBgg0001806
Parent terms: subgroup of Pseudoenzymes (PSENZ)

Members (70):
- CG4988 (uncharacterized protein)
- CG7140 (uncharacterized protein)
- LBR (Lamin B receptor)
- CG14535 (uncharacterized protein)
- FucTB (alpha1,3-fucosyltransferase B)
- CG14034 (uncharacterized protein)
- GstD3 (Glutathione S transferase D3)
- upSET (upSET)
- cuff (cutoff)
- CG4669 (uncharacterized protein)
- GNBP1 (Gram-negative bacteria binding protein 1)
- Pgam5 (Phosphoglycerate mutase 5)
- PGRP-LD (Peptidoglycan recognition protein LD)
- CG32462 (uncharacterized protein)
- CG6262 (uncharacterized protein)
- PGRP-LE (Peptidoglycan recognition protein LE)
- Gmppa (GDP-mannose pyrophosphorylase A)
- CG32318 (uncharacterized protein)
- PGRP-SD (Peptidoglycan recognition protein SD)
- mRpL44 (mitochondrial ribosomal protein L44)
- CG11263 (uncharacterized protein)
- Sodq (Sodesque)
- CG7194 (uncharacterized protein)
- Yp2 (Yolk protein 2)
- FucTD (alpha1,3-fucosyltransferase D)
- PGRP-SA (Peptidoglycan recognition protein SA)
- Cyp9f3 (Cytochrome P450 9f3)
- GstT4 (Glutathione S transferase T4)
- CG32445 (uncharacterized protein)
- AhcyL1 (Adenosylhomocysteinase like 1)
- exu (exuperantia)
- Hsdl2 (Hydroxysteroid dehydrogenase like 2)
- CG32436 (uncharacterized protein)
- CG5103 (uncharacterized protein)
- Jarid2 (Jumonji, AT rich interactive domain 2)
- CG30103 (uncharacterized protein)
- CG7579 (uncharacterized protein)
- Ald2 (Aldolase 2)
- CG34041 (uncharacterized protein)
- cry (cryptochrome)
- bgcn (benign gonial cell neoplasm)
- CG10996 (uncharacterized protein)
- CG10116 (uncharacterized protein)
- Pcif1 (Phosphorylated CTD-interacting factor 1)
- Paf-AHalpha (Platelet-activating factor acetylhydrolase alpha)
- Bdbt (Bride of doubletime)
- PGRP-LC (Peptidoglycan recognition protein LC)
- Adhr (Adh-related)
- AhcyL2 (Adenosylhomocysteinase like 2)
- CG10527 (uncharacterized protein)
- Yp3 (Yolk protein 3)
- CG14402 (uncharacterized protein)
- PGRP-LF (Peptidoglycan recognition protein LF)
- Yp1 (Yolk protein 1)
- GABPI (beta4GalNAcTB pilot)
- Adgf-E (Adenosine deaminase-related growth factor E)
- CG7304 (uncharacterized protein)
- trsn (translin)
- bwa (brain washing)
- Cyp6a16 (Cytochrome P450 6a16)
- FucTC (alpha1,3-fucosyltransferase C)
- CG4836 (uncharacterized protein)
- CG6661 (uncharacterized protein)
- PGRP-LA (Peptidoglycan recognition protein LA)
- kappaB-Ras (kappaB-Ras)
- ms(3)76Cc (male sterile (3) 76Cc)
- CG10927 (uncharacterized protein)
- GNBP2 (Gram-negative bacteria binding protein 2)
- GNBP3 (Gram-negative bacteria binding protein 3)
- CG7059 (uncharacterized protein)
